amidase activity
Caenorhabditis elegans, Gene Ontology annotations

Catalysis of the reaction: a monocarboxylic acid amide + H2O = a monocarboxylate + NH4+.

Identifier: GO:0004040
Synonyms: acetamidase activity
Parent terms: is a hydrolase activity, acting on carbon-nitrogen (but not peptide) bonds, in linear amides
Child terms with annotated genes: asparaginase activity (1); nicotinamidase activity (2)
Aspect: molecular function
Evidence codes: IBA biological aspect of ancestor

Genes annotated directly: enables, IBA (6):
faah-1, faah-5, faah-4, faah-6, faah-3, faah-2

Further genes annotated to more specific terms (3):
- C27A7.5 (ANK_REP_REGION domain-containing protein;asparaginase)
- pnc-1 (nicotinamidase)
- pnc-2 (nicotinamidase)
